Organism: Homo sapiens
Source: Harmonizome dataset TISSUES Curated Tissue Protein Expression Evidence Scores
Set type: tissue
Association: protein-tissue associations by integrating evidence from manual literature curation
Measurement: association by literature curation

Genes (34):
- ACAD8 (acyl-CoA dehydrogenase family member 8)
- AKR1C1 (aldo-keto reductase family 1 member C1)
- AP3M1 (adaptor related protein complex 3 subunit mu 1)
- ARID5A (AT-rich interaction domain 5A)
- BMPR2 (bone morphogenetic protein receptor type 2)
- CCL13 (C-C motif chemokine ligand 13)
- CFLAR (CASP8 and FADD like apoptosis regulator)
- COL3A1 (collagen type III alpha 1 chain)
- EEF1B2 (eukaryotic translation elongation factor 1 beta 2)
- EEF1D (eukaryotic translation elongation factor 1 delta)
- ELN (elastin)
- ENPP1 (ectonucleotide pyrophosphatase/phosphodiesterase 1)
- EXOC4 (exocyst complex component 4)
- FGFR1 (fibroblast growth factor receptor 1)
- GALC (galactosylceramidase)
- GCLC (glutamate-cysteine ligase catalytic subunit)
- GLTP (glycolipid transfer protein)
- HERPUD1 (homocysteine inducible ER protein with ubiquitin like domain 1)
- HR (HR lysine demethylase and nuclear receptor corepressor)
- INSR (insulin receptor)
- LOXL1 (lysyl oxidase like 1)
- LTBP2 (latent transforming growth factor beta binding protein 2)
- MTHFD1 (methylenetetrahydrofolate dehydrogenase, cyclohydrolase and formyltetrahydrofolate synthetase 1)
- PAN3 (poly(A) specific ribonuclease subunit PAN3)
- PCCB (propionyl-CoA carboxylase subunit beta)
- PLOD2 (procollagen-lysine,2-oxoglutarate 5-dioxygenase 2)
- SCFD1 (sec1 family domain containing 1)
- SLC29A3 (solute carrier family 29 member 3)
- TCF4 (transcription factor 4)
- TNFRSF10B (TNF receptor superfamily member 10b)
- TNFRSF10C (TNF receptor superfamily member 10c)
- TNFRSF10D (TNF receptor superfamily member 10d)
- TUBB (tubulin beta class I)
- ZBTB7B (zinc finger and BTB domain containing 7B)

Gene list: skin fibroblast
